SEPT1
Homo sapiens, Enrichr library BioPlex 2017

Set type: proteins that physically interact with the named protein or belong to its complex
Resource: http://bioplex.hms.harvard.edu/

Genes (13):
SEPTIN5, SEPTIN6, MYO18A, SEPTIN9, SEPTIN10, SEPTIN2, SEPTIN11, SEPTIN7, SEPTIN4, NRDC, ASB7, SEPTIN8, SEPTIN3
